Gene list: GATA2
Species: Homo sapiens
Database: Harmonizome dataset Pathway Commons Protein-Protein Interactions
Description: GATA binding protein 2. This gene encodes a member of the GATA family of zinc-finger transcription factors that are named for the consensus nucleotide sequence they bind in the promoter regions of target genes. The encoded protein plays an essential role in regulating transcription of genes involved in the development and proliferation of hematopoietic and endocrine cell lineages. Alternative splicing results in multiple transcript variants.[provided by RefSeq, Mar 2009] (NCBI Entrez Gene Database, 2624)
Link: http://www.ncbi.nlm.nih.gov/gene/2624
Set type: interacting protein
Association: protein-protein associations from low-throughput or high-throughput protein-protein interaction data
Measurement: association by data aggregation

Genes (31):
- POU1F1 (POU class 1 homeobox 1)
- ZBTB16 (zinc finger and BTB domain containing 16)
- KAT2A (lysine acetyltransferase 2A)
- ELAVL1 (ELAV like RNA binding protein 1)
- SPI1 (Spi-1 proto-oncogene)
- MAPK1 (mitogen-activated protein kinase 1)
- NR2F2 (nuclear receptor subfamily 2 group F member 2)
- SMAD4 (SMAD family member 4)
- ZBTB32 (zinc finger and BTB domain containing 32)
- HIF1A (hypoxia inducible factor 1 subunit alpha)
- POU2AF1 (POU class 2 homeobox associating factor 1)
- HHEX (hematopoietically expressed homeobox)
- RARA (retinoic acid receptor alpha)
- ZFPM1 (zinc finger protein, FOG family member 1)
- BMI1 (BMI1 proto-oncogene, polycomb ring finger)
- JUN (Jun proto-oncogene, AP-1 transcription factor subunit)
- TCF3 (transcription factor 3)
- HDAC3 (histone deacetylase 3)
- CEBPA (CCAAT enhancer binding protein alpha)
- STAT3 (signal transducer and activator of transcription 3)
- GATA1 (GATA binding protein 1)
- LMO2 (LIM domain only 2)
- HDAC5 (histone deacetylase 5)
- EP300 (EP300 lysine acetyltransferase)
- AKT1 (AKT serine/threonine kinase 1)
- PML (PML nuclear body scaffold)
- RXRA (retinoid X receptor alpha)
- HDAC1 (histone deacetylase 1)
- TAL1 (TAL bHLH transcription factor 1, erythroid differentiation factor)
- CREBBP (CREB binding lysine acetyltransferase)
- MED1 (mediator complex subunit 1)
